BL1966 (RANBP1)
Homo sapiens, Harmonizome dataset NURSA Protein Complexes

Set type: protein complex
Association: protein-protein complex associations by identification of protein in complex recovered using IP-MS
Measurement: protein complex by immuno-precipitation followed by mass spectrometry

Genes (295):
VIRMA, DSG1, HNRNPA2B1, CSTA, PSMD1, PTMA, PRPS1, CNOT12, BABAM2, AARS1, RBM28, MCM6, MRE11, RPS8, PARP1, LRRC1, ACLY, HCFC1, POLR2E, GPI, CCT5, SP1, POLR1C, TP53BP1, PSMB5,
BRCC3, KARS1, DDX17, RRM2, HNRNPM, POLE, CAND1, IRF2BP2, SMARCA4, SFPQ, SEPTIN9, HSPB1, CSE1L, TBL3, KIFC1, RPL18, DDX50, PCBP2, MAGED2, HSPA1B, EFTUD2, RBM15, RFC3, RGPD3, VARS1,
TCOF1, NUMA1, ANLN, FEN1, NPEPPS, KIF23, HSPA5, VCP, ACTA1, OTOF, PFKP, GPRASP2, LIG3, HNRNPU, ALDOA, UBTF, PSME3, FIP1L1, RPS4Y1, HSPA8, TPR, TRIP13, PFN1, NOL11, MTA2,
PWP2, BTNL8, HEATR1, EXOSC3, HNRNPD, RPS2, PSMC5, PBRM1, HNRNPA1, GARS1, ZC3H13, ENO1, CCT4, CCT8, PRKDC, TUBB3, HNRNPAB, SNRNP200, RPL23A, TAF10, SMARCA5, YBX1, IPO9, PSMA5, KPNB1,
MKI67, EEF2, MED12L, H4C16, B3GLCT, HNRNPK, DKC1, HNRNPR, PLIN3, LDHB, PHGDH, NAT10, KIAA0513, MDC1, EIF4G1, U2AF1, EPM2A, TOP2B, RBM25, RANBP1, NONO, PRDX2, IPO7, PCBP1, DDX5,
SMC4, TOP2A, COPZ1, ARHGAP1, YWHAB, HSP90AA1, SYNCRIP, TARS1, RUVBL1, IQGAP1, POLR1A, EPRS1, ACTC1, KPNA2, PSMD11, DNM2, SRP14, FN1, SEPTIN2, CLTC, TUBB4B, EEF1G, TRIM28, HSPA4, NPM1,
AP2B1, MATR3, SET, TAGLN2, DSP, TUBA3E, CALML5, POLR1G, PRPF19, EIF3A, RIF1, ENO3, TAF6, PSMA7, HSP90AB1, PTBP1, HSPH1, BAG6, IPO11, RANGAP1, CCT3, PRDX6, DIDO1, FLNA, CCT7,
XRCC5, TARDBP, PFKM, ALYREF, DUT, YWHAG, LMNA, WDR3, HDAC1, YWHAE, PSMC6, TUBB6, LDHA, NUP153, PKM, MAP2K2, EXOSC10, MYO1F, WDR36, COG4, TUBA1B, RPL8, FASN, TPI1, UBA1,
U2AF2, ARID2, RPL19, GCN1, TKT, PSMD7, PGK1, ACTB, DDX52, ERCC2, DDX19A, PRDX1, ACTL6A, SNRPA1, RARS1, RUVBL2, TDRD6, GAPDH, RPL7A, LDLRAP1, GLRX3, MAT2A, DIAPH1, HRNR, RACGAP1,
RBM39, RCC1, DCD, DNM1L, TUBA4A, PRPF8, STMN1, RFC4, PGAM1, VIM, NOLC1, RAN, DDX23, DDB1, RPL10, TUBB, RFC2, PSIP1, NOP58, RPA1, PSMB3, OXSR1, GET4, NUDC, HSP90B1,
PDXDC1, XPOT, EEF1A1, H2AC8, EEF1A2, RPL7, DDX21, CNOT1, TPM3, HSPA6, SMARCC2, TOP1, MCM2, YLPM1, EIF4A2, PIAS2, CCAR2, NUCLEOLIN, XRCC6, SF3B3, RPLP2, DDX39A, CDC5L, IPO5, HNRNPA3,
POLD1, EIF3B, EZR, LGALS3, H2BC10, ELOC, GTF2I, HSPD1, RPL6, CCT6A, CDKN2A, PATL1, RANBP2, DDX46, NOP56, FUS, YWHAQ, EXOSC2, RPS27A, CCT2
